Skin-macrophage
Homo sapiens, Harmonizome dataset Tabula Sapiens Gene-Cell Associations

macrophage from skin associated with CL_0000235 (Tabula Sapiens)

Set type: cell type
Association: gene-cell type associations by differential expression of gene across cell types
Measurement: gene expression by RNA-seq

Genes (100):
- CXCL5 (C-X-C motif chemokine ligand 5)
- CCL17 (C-C motif chemokine ligand 17)
- IL4I1 (interleukin 4 induced 1)
- IL24 (interleukin 24)
- SLAMF9 (SLAM family member 9)
- IDO1 (indoleamine 2,3-dioxygenase 1)
- CCL22 (C-C motif chemokine ligand 22)
- CXCL8 (C-X-C motif chemokine ligand 8)
- TRAF1 (TNF receptor associated factor 1)
- TVP23A (trans-golgi network vesicle protein 23 homolog A)
- CD274 (CD274 molecule)
- HLA-DQA2 (major histocompatibility complex, class II, DQ alpha 2)
- ADAM8 (ADAM metallopeptidase domain 8)
- THBS1 (thrombospondin 1)
- MMP19 (matrix metallopeptidase 19)
- G0S2 (G0/G1 switch 2)
- CXCL3 (C-X-C motif chemokine ligand 3)
- CCL20 (C-C motif chemokine ligand 20)
- NINJ1 (ninjurin 1)
- IL19 (interleukin 19)
- RNF144B (ring finger protein 144B)
- SNX8 (sorting nexin 8)
- SLAMF1 (signaling lymphocytic activation molecule family member 1)
- SEMA6B (semaphorin 6B)
- KYNU (kynureninase)
- EREG (epiregulin)
- TLR2 (toll like receptor 2)
- TNFRSF4 (TNF receptor superfamily member 4)
- SERPINB9 (serpin family B member 9)
- MB21D2 (Mab-21 domain containing 2)
- VMO1 (vitelline membrane outer layer 1 homolog)
- IL2RA (interleukin 2 receptor subunit alpha)
- PIK3R5 (phosphoinositide-3-kinase regulatory subunit 5)
- INHBA (inhibin subunit beta A)
- PFKFB3 (6-phosphofructo-2-kinase/fructose-2,6-biphosphatase 3)
- EBI3 (Epstein-Barr virus induced 3)
- IL1B (interleukin 1 beta)
- CCR7 (C-C motif chemokine receptor 7)
- GPR132 (G protein-coupled receptor 132)
- BASP1 (brain abundant membrane attached signal protein 1)
- SLC16A10 (solute carrier family 16 member 10)
- CXCL2 (C-X-C motif chemokine ligand 2)
- IRAK2 (interleukin 1 receptor associated kinase 2)
- SLC2A6 (solute carrier family 2 member 6)
- MMP9 (matrix metallopeptidase 9)
- GNA15 (G protein subunit alpha 15)
- CD68 (CD68 molecule)
- MXD1 (MAX dimerization protein 1)
- ENPP4 (ectonucleotide pyrophosphatase/phosphodiesterase 4)
- SLC5A3 (solute carrier family 5 member 3)
- MAMLD1 (mastermind like domain containing 1)
- SERPINB2 (serpin family B member 2)
- CD80 (CD80 molecule)
- SAMSN1 (SAM domain, SH3 domain and nuclear localization signals 1)
- TFRC (transferrin receptor)
- CTSL (cathepsin L)
- TTYH2 (tweety family member 2)
- JARID2 (jumonji and AT-rich interaction domain containing 2)
- SRGN (serglycin)
- HLA-DRB1 (major histocompatibility complex, class II, DR beta 1)
- TIMP1 (TIMP metallopeptidase inhibitor 1)
- HS3ST3B1 (heparan sulfate-glucosamine 3-sulfotransferase 3B1)
- IL1R2 (interleukin 1 receptor type 2)
- SMOX (spermine oxidase)
- ADAMTS14 (ADAM metallopeptidase with thrombospondin type 1 motif 14)
- MMP12 (matrix metallopeptidase 12)
- C5AR2 (complement C5a receptor 2)
- TNFRSF18 (TNF receptor superfamily member 18)
- ITGAX (integrin subunit alpha X)
- IL10 (interleukin 10)
- ATP13A3 (ATPase 13A3)
- GRAMD1A (GRAM domain containing 1A)
- ETV3L (ETS variant transcription factor 3 like)
- IL23A (interleukin 23 subunit alpha)
- CD300E (CD300e molecule)
- NDP (norrin cystine knot growth factor NDP)
- FTH1 (ferritin heavy chain 1)
- AMPD3 (adenosine monophosphate deaminase 3)
- TNFRSF9 (TNF receptor superfamily member 9)
- PELI1 (pellino E3 ubiquitin protein ligase 1)
- CXCL16 (C-X-C motif chemokine ligand 16)
- WTAP (WT1 associated protein)
- NFKB1 (nuclear factor kappa B subunit 1)
- HLA-DQA1 (major histocompatibility complex, class II, DQ alpha 1)
- RNF19B (ring finger protein 19B)
- DUSP5 (dual specificity phosphatase 5)
- BCAT1 (branched chain amino acid transaminase 1)
- SLC39A8 (solute carrier family 39 member 8)
- IL18R1 (interleukin 18 receptor 1)
- FCGR2A (Fc gamma receptor IIa)
- SRC (SRC proto-oncogene, non-receptor tyrosine kinase)
- MT1G (metallothionein 1G)
- PSMA6 (proteasome 20S subunit alpha 6)
- TNFRSF1B (TNF receptor superfamily member 1B)
- ACSL1 (acyl-CoA synthetase long chain family member 1)
- SLC11A2 (solute carrier family 11 member 2)
- MNMIP1 (manchette microtubule inner protein 1)
- LPXN (leupaxin)
- MRPS6 (mitochondrial ribosomal protein S6)
- KCNE5 (potassium voltage-gated channel subfamily E regulatory subunit 5)
